91H
Homo sapiens, LncTarD

Positively regulated targets (3):
- H19 (H19 imprinted maternally expressed transcript): Breast cancer, epigenetic regulation, cell growth(+);cell migration(+);cell invasion(+); PMID 27780718
- HNRNPK (heterogeneous nuclear ribonucleoprotein K): Colorectal cancer, interact with protein, cell metastasis(+);cancer progression(+); PMID 31896067, 29410604
- IGF2 (insulin like growth factor 2): Breast cancer, epigenetic regulation, cell growth(+);cell migration(+);cell invasion(+); Colorectal cancer, interact with protein, cancer progression(+);cell migration(-);cell invasion(-);cell autophagy(-); PMID 27780718, 32070145
